Gene list: leukemia, lymphocytic, chronic, b-cell; lymphoma, t-cell
Species: Homo sapiens
Database: Harmonizome dataset GAD Gene-Disease Associations
Description: disease cluster belonging to disease group cancer (Genetic Association Database)
Set type: disease
Association: gene-disease associations curated from genetic association studies
Measurement: genetic association by data aggregation from genome-wide association and other genetic association studies

Genes (10):
- CYP2D6 (cytochrome P450 family 2 subfamily D member 6 (gene/pseudogene))
- CYP2C19 (cytochrome P450 family 2 subfamily C member 19)
- CYP1A1 (cytochrome P450 family 1 subfamily A member 1)
- CYP2C9 (cytochrome P450 family 2 subfamily C member 9)
- MTHFR (methylenetetrahydrofolate reductase)
- GSTM1 (glutathione S-transferase mu 1)
- MTRR (5-methyltetrahydrofolate-homocysteine methyltransferase reductase)
- GSTT1 (glutathione S-transferase theta 1)
- NAT2 (N-acetyltransferase 2)
- NQO1 (NAD(P)H quinone dehydrogenase 1)
